# VITAMIN K-DEPENDENT CLOTTING FACTORS, COMBINED DEFICIENCY OF, 1

Organism: Homo sapiens
Source: DisGeNET, all sources
Class: Disease or Syndrome

Score 0.3 or more (2):
GGCX VKORC1

Score below 0.1, mostly text-mined (4):
- F8 (coagulation factor VIII)
- F11 (coagulation factor XI)
- LMAN1 (lectin, mannose binding 1)
- MCFD2 (multiple coagulation factor deficiency 2, ER cargo receptor complex subunit)

UMLS: C1848534
